hsa-miR-1912-3p
Homo sapiens, DIANA-TarBase v9

Targets supported by HITS-CLIP (390):
NSD1 PPP1R13B PSMC4 DNAJB11 WNK2 PITPNA GABRB2 GABBR1 TNFSF15 GRIN2B BIRC6 RBFOX1 MARCHF1 RAP1B ARMCX3 CDH26 KCNH7 LIG4 P4HTM USP24 PTPRJ GGT7 NCAM2 NF1 SAR1B
RBBP4 SCN2A TMOD1 BEST1 TM9SF4 ENSG00000285901 PIK3CA JMY TTC3 VARS2 CCND2 ADD2 ENSG00000284292 ATP6V0A2 BLTP1 FYRD1 SLC20A2 PTPN21 XPO5 RIF1 RINT1 ABHD13 RCAN2 NEK4 RYR2
CRY2 EI24 CHD3 BPTF ARL2-SNX15 ANAPC11 JADE1 ATP5F1A CDC42SE1 GABARAPL2 LNPK ASH1L ERCC6L2 PIAS1 CADM3 DLST DST UBR3 EZR PASK EIF4EBP2 WDFY3 NDUFV1 INPP4A MKRN2
ERP44 GGA2 XIAP PLK2 DOCK4 NBEA ASTN1 ARMCX2 ACER2 BBX FOXK1 UBE2W TBC1D23 ETNK1 FAR1 ANKMY2 JARID2 HPS5 ECPAS BMPR2 TFIP11 SESN3 HSPA9 EFTUD2 CAMK2D
NSG1 SLC35F2 SUCO GNB5 CASK FASN KLHL27 MYORG HIVEP2 DUSP26 ENSG00000283782 MCF2L2 PALS1 MTMR2 RBP1 ARHGEF10 SCIN TBC1D9 RNF141 SCAI ZBTB16 PLXNA2 PLA2G15 PLEKHA2 STK39
DNAJA1 ARPC1A EIF5A2 AGFG2 SNRPB2 CDC42BPA INO80D TNPO2 PURA AP1B1 CNOT6L MAP2K1 GRM5 DYRK1A SEC31A GUF1 KBTBD7 APC ZFYVE16 SET ASAP2 KLHDC2 IL6ST MAGED1 ANKRD12
ENSG00000290318 DMTN PAK2 SSR2 SPART FNBP1 PAK5 TIAM1 PPP1R1B SENP7 LRRFIP1 CPLANE1 PDK2 HSP90B1 SLC44A2 SRSF8 YIPF4 KALRN HERC1 H4C2 USF2 FLRT2 TNRC6C ASAP3 LPP
GEMIN2 SLC12A2 GNL1 ING4 MARF1 THRB CTNND2 PCDH7 SENP6 NME7 CTNNB1 REEP5 PDXDC1 DHDDS ARL2 CACNB2 TRPC4 ARHGEF12 ILF2 ADAMTS9 PALD1 SPTBN4 ERCC6 SPCS2 RASAL2
MAST3 RUBCN SLC1A3 SLC35B1 UBQLN2 VAMP7 HSPD1 MICAL3 TIMM23B KIAA1217 ADAM23 TTBK2 WRNIP1 HMGXB4 PCLO POLR2B DCTN1 HECTD1 DAP3 ENSG00000283761 HIPK3 GPI TIMM23B-AGAP6 PPM1H ANK3
INAFM1 MPDZ PITPNM2 STMN2 PAIP2 ANXA7 OSGIN2 DNAH14 ZNF141 TMEM50A STXBP5 UBE2E1 GPSM2 SMG1 SLC20A1 HARS2 CSRNP3 PDIA6 MAP2 RNF26 CLTC CDYL2 SMARCA5 RAD50 TGFBR2
KCTD16 ZBTB10 COL8A1 HNRNPA2B1 NFIL3 EXOC5 C11orf87 FSCN1 OTUD3 PLA1A STEAP3 SLAIN1 DHX36 SLC2A3 SLC71A1 LRP1B METTL16 FAM107B CCSER2 SLC25A46 RBMS1 RC3H1 MAP1LC3A MRPL16 RPAP2
NNT SAMSN1 DYNC2H1 SCAF11 PLCB1 FSTL5 RADIL EXOSC10 LPIN2 SCN8A CCND1 ASPNAT PCM1 MYO5C KBTBD11-OT1 MYO9A DAZAP1 MARK3 GAK SYTL2 RPL11 CPSF6 VPS35 SZT2 KBTBD2
SCAF4 MTRR PLXNB1 NDUFS4 UBE2B HSDL1 HIPK2 MRPL42 VSTM4 CLASP2 ARAP3 GARS1 CIT ZBTB20 WNK1 ATP8A1 PHF3 C6orf62 APOL6 RHOA KLF9 KIF3B TUBGCP5 RAB9A CADM2
GNB4 HDIP1 FARSA SAMD8 MAPK7 GPR63 DDN ZBED8L FBXW7 APPBP2 HTR4 SF3B1 RASGRP1 RAB40B VPS13A RPS6KA5 CALU PON2 RBM26 UTP18 UBR5 EIF3H GSN LRP1 PABIR1
GHITM SYT16 FLII ADIPOR2 GRB2 FZD3 SLC15A2 EIF2S3 CAMLG IRS2 SUDS3 ILF3 COPB2 MACIR CDIP1 HS3ST2 RGL1 USP32 LRP2 APP DIP2B TMEM59 KPNA4 ZBTB2 ELMOD1
TSPYL2 PCYOX1 ACO2 ANAPC16 SOAT1 USP34 TRIB2 RANBP2 SLC7A11 ARHGAP5 ANKRD13C CDS2 PPP3CA LAMP5 ZMAT2
